# SP100 (SP100 nuclear body protein)

Organism: Homo sapiens
Source: ChEA3 tissue library, breast
Content: genes co-expressed with the factor in samples of this tissue

Co-expressed genes (300):
XAF1, TRIM22, HLA-DQA1, MX2, ATAD3C, GANC, C3orf62, BTN3A2, NABP1, TRIM69, CHST12, HEPACAM, IFI44L, KCNJ15, NCALD, CCDC180, SAMD9L, CCDC66, SLFN12L, CARD8, ODF2L, RPSAP48, CASP10, GDPGP1, CFLAR,
LRRC69, POU2F2, RPLP0P2, DPPA4, NOPCHAP1, INTU, AAK1, NSRP1, CLEC2D, SDCCAG8, MTRFR, NCKAP1L, ST3GAL2, ZNF154, PHACTR1, RPAP2, ORAI2, GBP4, DDX60L, ZNF471, CCDC144A, CARD6, APOBEC3G, TVP23A, CYP3A5,
RP11-38O23.4, PSMG4, PLEKHA3, RPS6KA6, MYLK3, FCRL5, RAB27A, RAD54L2, RP11-354K4.1, RIPOR2, CASP8, LAT2, YIPF4, CRYBB2P1, TFPI, TNFAIP8, TCAF2, ZNF383, SZT2, CIITA, FAM228B, IGSF6, PPP5D1P, SCAPER, SLITRK5,
ZFP82, BORCS8, MAFF, PARP14, TBC1D8B, MIPOL1, RP11-484L7.1, ADAM32, SOX11, SCLY, ARHGAP15, ZNF37A, RNF125, HIF3A, SEPTIN7P2, NXPE3, TRIM38, FRK, RBMS3, ZNF264, ASPA, LCMT2, AGO3, CD38, ANKRD44,
KPNA5, CIRSR, SP140L, USP4, TRIM13, PLEKHA5, TBC1D32, POLK, SP110, ATM, SPTLC3, DNMT3A, TNFSF13B, DENND3, RP11-631M6.2, NLRC5, POFUT4, PIK3C3, KLRD1, PCBD2, RP11-44F14.1, ONECUT3, CHST6, ZNF493, SCAND2P,
SAMHD1, SULT1B1, CFAP107, STARD9, ZNF559, SLC35E3, RPS6KA5, ASTN2, LYRM4, ANKRD36BP2, HSPBAP1, EFCAB5, CCDC30, TCF4, PDK1, ATXN3, TTL, LST1, ZSCAN30, ADAM28, IKZF3, ASB3, CWF19L2, UPF3A, ZEB2,
N4BP2L2, DOCK8, CFAP69, TMEM45A, SLC4A1, FBXO15, SRGAP1, ADAMTSL3, GBP5, ZNF844, GARRE1, PARP11, ZNF302, REL, BAZ2B, HELB, LAIR1, RP11-454F8.2, C2orf92, DMAC2L, KCNMB1, ZNF280D, ABCA9, CCDC102B, ITGAX,
SMAD2, RILPL1, ST8SIA1, AC007040.11, CLN5, ZNF121, KCNJ6, ZNF430, MPV17L, ZNF562, GPR82, NIBAN3, LSAMP, STAT2, HOOK3, HMGB1P3, PPIAL4G, CFAP70, DYNC2I1, ABRAXAS1, DNAI4, SRD5A1, ZNF891, ZNF506, TMEM212,
CA5A, MITD1, ZEB1, COL19A1, HLA-F, MLKL, SHFL, CTC-479C5.12, METTL8, CNNM2, AC156455.2, LILRB4, CEP126, EP400P1, CRLF3, ATP6AP1L, TRANK1, YAF2, HAVCR2, HEMK1, RP11-111M22.2, GTF2IRD2, CNTRL, DNTTIP2, AC073065.3,
ZNF793, ALPK1, PTPN7, MTO1, MYO1F, DNAAF4, NPIPB4, SNRNP35, MCF2L2, ZNF585B, NBPF9, TRIM56, SNX29P2, TMEM106A, BTN3A3, CCDC144BP, RNFT2, PIAS2, RSPH3, TRMT10B, ARHGAP22, HSD17B2, RP11-455G16.1, TOGARAM2, TRMT9B,
APOL6, SEC14L6, MPHOSPH8, IFNAR2, ZNF26, FTO, KCTD19, PARP15, GVINP1, SAG, APOBEC3D, WNT2B, GALR1, LYRM7, LRCH3, PDZD7, RPS15AP10, CCDC169, ZNF662, EPSTI1, RP11-568K15.1, ATP10B, AC008565.1, WDPCP, STPG1,
ZNF445, BLOC1S6, ACOT11, FEM1A, FGF13, TMEM236, MROH7, WTIP, PGM2L1, PEAK1, MIA2, PGM5P2, AKAP13, ARL17A, AC009950.1, CNTNAP3B, CEP41, GABPB2, VDAC1P8, LRRC2, ZNF439, CROCCP3, RP11-617J18.1, RAD51D, SLC7A14
